# PMC8967035-pone.0262378.s009.xlsx-CPI1612 5 nM down-MCF7

Organism: Homo sapiens
Source: Enrichr library Rummagene signatures
Set type: gene sets mined from supplementary tables of open-access papers
Resource: https://rummagene.com/

Labelled down (454):
ABCA2 ABCB9 ABCC5 ABCG1 ABHD11 ABTB2 ACACB ACAP3 ACKR3 ACP3 ACSS1 ADCY5 ADCY6 ADGRF4 ADRA2C AFAP1 AGRN AHNAK AHR ALDH3B2 AMOTL1 ANGPTL4 ANKRD23 ANKRD35 APOBR
AQP3 AR ARHGAP27 ARHGAP29 ARHGAP32 ARHGAP8 ARHGEF10L ARHGEF16 ARHGEF19 ARID5B ARMC9 ARRB1 ASAP3 ATP1B1 ATP2A3 ATP6V0A4 ATP6V1C2 ATP8B1 ATXN1 B3GNT3 B4GALT1 BAG3 BAHCC1 BAMBI BASP1
BATF BCAR3 BCL3 BCL6 BCL9L BHLHE40 BICDL1 BMF BTG2 C2CD2 CA4 CACHD1 CALHM2 CAMK1G CAMK2N1 CAMSAP3 CASKIN2 CASZ1 CBLB CCDC159 CDC42EP4 CDH1 CDK18 CECR2 CERK
CFAP45 CGN CHRD CHST15 CITED2 CLCF1 CLDN4 CLEC3A CLMN CNNM4 CNOT12 CORO2A CRIP2 CRYBG1 CSAD CSRNP1 CTDSP2 CXCR4 CXXC5 CYP2W1 DBP DCAF4 DCAF4L1 DCAF4L2 DHRS3
DLX1 DLX2 DLX3 DMPK DNMBP DOCK10 DOP1B DRAM1 DRD1 DSP DUSP4 DUSP5 EFHD1 EFNA1 EFNA3 EFR3B ELF3 ELF5 ELL3 EML5 ENC1 ENPP1 ENTPD8 EPB41L5 EPHA2
EPHB3 EPN3 EPPK1 EPS8L1 ERBB2 ESPN ESRP2 EVPL FAM107B FAM110A FAM110C FAM174B FAM234B FAM43A FGFR3 FHIP2A FLRT3 FOXI1 FOXO6 FRMD3 FRMD4A FRMD4B FSTL4 GALM GALNT16
GAS2L1 GATA2 GDPD5 GHR GLIS2 GLUL GPER1 GPRC5A GPRC5C GRAMD1A GRB7 GRHL1 GRHL2 GSE1 HCAR1 HES1 HID1 HILPDA HIP1R HK2 HOXB2 HOXB3 HOXC13 HR HSH2D
ICOSLG IER2 IFFO2 IFT140 IGSF3 IGSF9 INHA INHBB INPP5J INSYN1 IRF2BPL ITGB4 ITPRIPL2 JUNB KALRN KCNN4 KIAA1217 KIF12 KIF13B KIFC3 KLF10 KLF3 KLF4 KLF5 KREMEN2
KRT80 LAMA5 LFNG LHFPL2 LHX1 LIPH LITAF LMTK3 LPIN1 LRATD1 LRATD2 LRRC75B LYN LYPD3 MAFA MAFB MAN1A1 MAPK15 MARCKS MBNL2 MBOAT1 MCF2L MEGF6 MEGF9 MICALL2
MID2 MIDEAS MIDN MISP MISP3 MLPH MMP16 MTMR11 MUC1 MYADM MYB MYLIP MYO18A MYORG N4BP3 NACC2 NBEAL2 NCOA3 NCOR2 NECTIN2 NECTIN4 NEDD9 NET1 NFKBIZ NHSL3
NIBAN2 NOTCH3 NPAS1 NR2F2 NRBP2 NTSR1 NVL NXPH3 OSBPL7 OSR2 OVOL1 P2RY2 P2RY6 PALM3 PCDH1 PCDHB4 PCED1B PDGFB PER2 PEX11A PGM2L1 PHLDA2 PHLDB3 PIEZO1 PIK3C2B
PISD PITPNM1 PKD1L2 PKP1 PLCH1 PLEC PLEKHA6 PLEKHF1 PLEKHG6 PLEKHH2 PLEKHH3 PLEKHN1 PLLP PLPP3 PLXNA3 PLXND1 PMP22 PNPLA7 PODXL PPL PPP1R3C PRKCD PRLR PRR15 PRR15L
PRRT3 PRSS22 PRSS8 PSCA PTPRH RAB15 RAB26 RAB27B RAB3D RAP1GAP RARA RARG RASEF RASSF3 RBBP8NL RETREG1 RGL2 RGS16 RHBDF1 RHBDL3 RHBG RHOB RHOU RHPN2 RHPN2P1
RND3 RNF144B RNF207 RNF43 RPRM RTN4RL1 RUNDC3B RXRA S1PR3 SACK1A SALL4 SAMD11 SCARA3 SDC1 SDC4 SELENBP1 SEMA3B SEMA3F SEMA4C SFI1 SH2D4A SH3BP4 SHB SHISA2 SHISA9
SHROOM2 SHROOM3 SIDT1 SLC12A2 SLC16A3 SLC22A4 SLC22A5 SLC25A29 SLC2A10 SLC4A8 SLC9A1 SLCO4A1 SLCO4C1 SMAD3 SMAD6 SMIM5 SMTNL2 SOCS3 SOX13 SOX2 SOX9 SP6 SPACA6 SPDEF SPIRE2
SRCIN1 SREBF1 SSH3 ST3GAL1 ST3GAL4 ST6GALNAC2 ST8SIA4 STARD4 STON1 STON1-GTF2A1L STON2 STRA6 STX1A SYTL2 TACC1 TBX2 TBX3 TCAF2 TCAF2C TCF7L1 TEAD3 TENT5C TESK2 TFAP2C TGFBR3
TINCR TJP3 TLE3 TMC6 TMEM150C TMEM37 TMEM51 TMEM63A TMPRSS2 TNFAIP2 TNFRSF11B TNFRSF12A TNFRSF1A TNK2 TNRC18 TNS1 TNS3 TP53I11 TRAF4 TRAF5 TRERF1 TRIB1 TRIM16 TRIM16L TRIM3
TRIP10 TSC22D3 TSKU TSPAN14 TSPAN5 TSPAN9 TUFT1 ULK1 UNC5CL USP35 VASN VAT1L VAV3 VDR VIPR1 VTCN1 WNT2B WNT7B WNT9A XKRX YPEL3 ZBTB42 ZBTB46 ZFPM1 ZMIZ1
ZNF444 ZNF467 ZNF703 ZNF750

Study: PMC8967035
